Organism: Homo sapiens
Source: miEAA, miRWalk GO mature

microRNAs (26):
hsa-let-7a-5p hsa-let-7b-5p hsa-let-7f-5p hsa-miR-1-3p hsa-miR-100-5p hsa-miR-1226-3p hsa-miR-124-3p hsa-miR-128-3p hsa-miR-130b-5p hsa-miR-145-5p hsa-miR-155-5p hsa-miR-16-5p hsa-miR-186-5p hsa-miR-192-5p hsa-miR-193b-3p hsa-miR-215-5p hsa-miR-27a-3p hsa-miR-328-3p hsa-miR-335-5p hsa-miR-34a-5p hsa-miR-497-5p hsa-miR-615-3p hsa-miR-7-5p hsa-miR-9-5p hsa-miR-92a-3p
hsa-miR-99b-5p

microRNA set: GO0004029 aldehyde dehydrogenase nad activity
